Gene set: LINC00954
Species: Homo sapiens
Database: Enrichr library lncHUB lncRNA Co-Expression
Set type: genes whose expression correlates most with the named gene across public RNA-seq samples
Resource: https://amp.pharm.mssm.edu/lnchub/

Genes (100):
- AGO3 (argonaute RISC catalytic component 3)
- AGO4 (argonaute RISC component 4)
- ANKRD36 (ankyrin repeat domain 36)
- ANKRD36B (ankyrin repeat domain 36B)
- ARL17A (ARF like GTPase 17A)
- ARL17B (ARF like GTPase 17B)
- ARRDC5 (arrestin domain containing 5)
- ATG16L2 (autophagy related 16 like 2)
- ATXN3 (ataxin 3)
- BAZ2B (bromodomain adjacent to zinc finger domain 2B)
- BIN2 (bridging integrator 2)
- BTBD18 (BTB domain containing 18)
- C11orf21 (chromosome 11 open reading frame 21)
- CARD8 (caspase recruitment domain family member 8)
- CATSPER2 (cation channel sperm associated 2)
- CCDC200 (coiled-coil domain containing 200)
- CD33 (CD33 molecule)
- CNTRL (centriolin)
- CSF3R (colony stimulating factor 3 receptor)
- DDX17 (DEAD-box helicase 17)
- DNAH1 (dynein axonemal heavy chain 1)
- DNHD1 (dynein heavy chain domain 1)
- DOCK2 (dedicator of cytokinesis 2)
- DOCK8 (dedicator of cytokinesis 8)
- DOK3 (docking protein 3)
- EBLN2 (endogenous Bornavirus like nucleoprotein 2)
- FAM186B (family with sequence similarity 186 member B)
- FMNL1 (formin like 1)
- FNBP4 (formin binding protein 4)
- GAB3 (GRB2 associated binding protein 3)
- GAPT (GRB2 binding adaptor protein, transmembrane)
- HELB (DNA helicase B)
- HNRNPH1 (heterogeneous nuclear ribonucleoprotein H1)
- IKZF1 (IKAROS family zinc finger 1)
- INO80D (INO80 complex subunit D)
- INPP5D (inositol polyphosphate-5-phosphatase D)
- INTS6L (integrator complex subunit 6 like)
- ITGA4 (integrin subunit alpha 4)
- KANSL1 (KAT8 regulatory NSL complex subunit 1)
- KMT2A (lysine methyltransferase 2A)
- KMT2D (lysine methyltransferase 2D)
- L3MBTL1 (L3MBTL histone methyl-lysine binding protein 1)
- LAIR1 (leukocyte associated immunoglobulin like receptor 1)
- LENG8 (leukocyte receptor cluster member 8)
- LRRC37A (leucine rich repeat containing 37A)
- LRRC37A2 (leucine rich repeat containing 37 member A2)
- MDM4 (MDM4 regulator of p53)
- MIS18BP1 (MIS18 binding protein 1)
- MPHOSPH9 (M-phase phosphoprotein 9)
- MSH5 (mutS homolog 5)
- MYO15B (myosin XVB)
- NCKAP1L (NCK associated protein 1 like)
- NKTR (natural killer cell triggering receptor)
- NLRC3 (NLR family CARD domain containing 3)
- NPIPB13 (nuclear pore complex interacting protein family, member B13)
- NPIPB2 (nuclear pore complex interacting protein family member B2)
- NPIPB3 (nuclear pore complex interacting protein family member B3)
- NPIPB4 (nuclear pore complex interacting protein family member B4)
- NPIPB5 (nuclear pore complex interacting protein family member B5)
- NPIPB6 (nuclear pore complex interacting protein family member B6)
- NPIPB8 (nuclear pore complex interacting protein family member B8)
- NPIPB9 (nuclear pore complex interacting protein family member B9)
- NUTM2G (NUT family member 2G)
- OGT (O-linked N-acetylglucosamine (GlcNAc) transferase)
- P2RY8 (P2Y receptor family member 8)
- PAN3 (poly(A) specific ribonuclease subunit PAN3)
- PARP15 (poly(ADP-ribose) polymerase family member 15)
- PARVG (parvin gamma)
- PHIP (PHIP subunit of CUL4-Ring ligase complex)
- PNISR (PNN interacting serine and arginine rich protein)
- POLG2 (DNA polymerase gamma 2, accessory subunit)
- RASGRP2 (RAS guanyl releasing protein 2)
- RBM26 (RNA binding motif protein 26)
- RBM33 (RNA binding motif protein 33)
- RGL4 (ral guanine nucleotide dissociation stimulator like 4)
- RSKR (ribosomal protein S6 kinase related)
- SPDYE1 (speedy/RINGO cell cycle regulator family member E1)
- SPDYE16 (speedy/RINGO cell cycle regulator family member E16)
- SPDYE2 (speedy/RINGO cell cycle regulator family member E2)
- SPDYE21 (speedy/RINGO cell cycle regulator family member E21)
- SPDYE2B (speedy/RINGO cell cycle regulator family member E2B)
- SPDYE5 (speedy/RINGO cell cycle regulator family member E5)
- SPDYE6 (speedy/RINGO cell cycle regulator family member E6)
- SPDYE8 (speedy/RINGO cell cycle regulator family member E8)
- SPDYE9 (speedy/RINGO cell cycle regulator family member E9)
- SPN (sialophorin)
- SRRM2 (serine/arginine repetitive matrix 2)
- TEX52 (testis expressed 52)
- TMC8 (transmembrane channel like 8)
- TNRC6B (trinucleotide repeat containing adaptor 6B)
- TSPAN32 (tetraspanin 32)
- TSSK3 (testis specific serine kinase 3)
- TSSK4 (testis specific serine kinase 4)
- TUT4 (terminal uridylyl transferase 4)
- ZNF169 (zinc finger protein 169)
- ZNF207 (zinc finger protein 207)
- ZNF26 (zinc finger protein 26)
- ZNF439 (zinc finger protein 439)
- ZNF808 (zinc finger protein 808)
- ZNF852 (zinc finger protein 852)
